MYOG (part 3 of 3)
Homo sapiens, Harmonizome dataset ENCODE Transcription Factor Targets

myogenin (myogenic factor 4). Myogenin is a muscle-specific transcription factor that can induce myogenesis in a variety of cell types in tissue culture. It is a member of a large family of proteins related by sequence homology, the helix-loop-helix (HLH) proteins. It is essential for the development of functional skeletal muscle. [provided by RefSeq, Jul 2008] (NCBI Entrez Gene Database, 4656)

Link: http://www.ncbi.nlm.nih.gov/gene/4656
Set type: transcription factor
Association: target gene-transcription factor associations by binding of transcription factor near transcription start site of gene
Measurement: transcription factor DNA-binding by ChIP-seq

Genes, continued:
PUSL1, PVALB, PVR, PVT1, PWP1, PWWP2B, PXDC1, PXDN, PXK, PXMP2, PXMP4, PXN, PXYLP1, PYCARD, PYCR1, PYCR2, PYCR3, PYGB, PYGM, PYGO2, PYROXD1, QKI, QNG1, QPCT, QPCTL,
QRFP, QRICH1, QSER1, QSOX2, QTGAL, QTRT1, QTRT2, R3HCC1L, R3HDM1, R3HDM4, R3HDML, RAB10, RAB11A, RAB11FIP1, RAB11FIP2, RAB11FIP3, RAB11FIP5, RAB12, RAB17, RAB18, RAB1A, RAB21, RAB22A, RAB23, RAB26,
RAB28, RAB2A, RAB2B, RAB30, RAB31, RAB32, RAB33B, RAB34, RAB35, RAB39A, RAB3A, RAB3C, RAB3D, RAB3GAP1, RAB3GAP2, RAB3IL1, RAB3IP, RAB40B, RAB40C, RAB43, RAB44, RAB5A, RAB5B, RAB5C, RAB5IF,
RAB6A, RAB8A, RAB9B, RABEP1, RABEP2, RABGAP1, RABGGTA, RABGGTB, RABIF, RABL2A, RABL6, RAC1, RAC2, RACGAP1, RAD1, RAD17, RAD18, RAD21, RAD23A, RAD23B, RAD50, RAD51AP1, RAD51C, RAD51D, RAD54B,
RAD54L2, RAD9A, RAD9B, RADIL, RAE1, RAF1, RAI1, RAI14, RALA, RALB, RALBP1, RALGAPA1, RALGAPA2, RALGAPB, RALGPS1, RALGPS2, RALY, RALYL, RAMAC, RAMP1, RAMP2, RAN, RANBP1, RANBP2, RANBP3,
RANBP3L, RANBP6, RANBP9, RANGAP1, RAP1A, RAP1B, RAP1GAP, RAP1GAP2, RAP1GDS1, RAP2A, RAP2B, RAPGEF1, RAPGEF3, RAPGEFL1, RAPH1, RAPSN, RARA, RARS2, RASA1, RASA3, RASA4, RASAL2, RASEF, RASGEF1A, RASGEF1B,
RASGEF1C, RASGRF2, RASGRP2, RASIP1, RASL10A, RASL11A, RASSF1, RASSF10, RASSF2, RASSF3, RASSF4, RASSF5, RASSF7, RB1, RB1CC1, RBAK, RBBP6, RBBP7, RBCK1, RBFOX2, RBKS, RBL1, RBL2, RBM14, RBM15,
RBM15B, RBM17, RBM18, RBM20, RBM24, RBM25, RBM3, RBM33, RBM38, RBM39, RBM45, RBM48, RBM4B, RBM7, RBMS1, RBMXL1, RBP7, RBPJ, RBPJL, RBPMS2, RBSN, RBX1, RC3H1, RCAN1, RCAN3,
RCBTB1, RCBTB2, RCC2, RCCD1, RCE1, RCHY1, RCL1, RCN1, RCN2, RCOR1, RCOR2, RCOR3, RDH10, RDH14, RDH5, RDX, RECQL4, REEP2, REEP3, REEP5, REL, RELA, RELB, RELCH, RELL1,
RELL2, REM1, REPIN1, REPS1, RER1, RERE, RERG, RESF1, RETREG1, RETREG2, RETREG3, REV1, REV3L, REX1BD, REXO2, REXO4, RFC1, RFC4, RFC5, RFESD, RFFL, RFK, RFLNB, RFNG, RFX1,
RFX2, RFX3, RFX4, RFX7, RFXAP, RGCC, RGL2, RGMA, RGMB, RGS10, RGS11, RGS14, RGS19, RGS2, RGS22, RGS7, RGS9BP, RHBDD1, RHBDD3, RHBDF1, RHBDF2, RHBDL1, RHEB, RHNO1, RHOA,
RHOB, RHOBTB1, RHOBTB2, RHOBTB3, RHOC, RHOD, RHOF, RHOG, RHOJ, RHOQ, RHOT1, RHOT2, RHOU, RHPN1, RIBC2, RIC1, RIC3, RIC8A, RICTOR, RIF1, RILP, RILPL1, RILPL2, RIMBP3, RIMOC1,
RIMS2, RIN1, RIN3, RING1, RINT1, RIOK1, RIOK2, RIOK3, RIOX1, RIOX2, RIPK1, RIPK2, RIPOR1, RIPOR2, RIPOR3, RIPPLY1, RIT1, RITA1, RMC1, RMDN1, RMDN2, RMDN3, RMI1, RMI2, RMND1,
RMND5A, RMND5B, RMP64, RMRP, RNA45S5, RNASEH1, RNASEH2B, RNASEH2C, RNASEK, RNASEL, RND1, RND2, RND3, RNF103, RNF11, RNF111, RNF113A, RNF115, RNF121, RNF122, RNF123, RNF126, RNF13, RNF130, RNF138,
RNF139, RNF14, RNF141, RNF145, RNF146, RNF149, RNF150, RNF152, RNF157, RNF166, RNF167, RNF17, RNF170, RNF182, RNF185, RNF187, RNF19A, RNF19B, RNF208, RNF214, RNF215, RNF216, RNF217, RNF24, RNF25,
RNF31, RNF38, RNF39, RNF41, RNF44, RNF6, RNF7, RNF8, RNFT1, RNFT2, RNMT, RNPC3, RNPEP, RNPEPL1, RNPS1, RNU11, RNU12, RO60, ROBO1, ROBO2, ROCK1, ROCK2, ROGDI, ROM1, ROMO1,
ROPN1L, RORC, RP9, RPA1, RPA2, RPAP3, RPE, RPF2, RPGRIP1L, RPIA, RPL10A, RPL12, RPL13A, RPL14, RPL15, RPL17, RPL18, RPL18A, RPL19, RPL21, RPL22, RPL22L1, RPL27, RPL27A, RPL29,
RPL3, RPL30, RPL34, RPL35, RPL35A, RPL36, RPL36AL, RPL37, RPL41, RPL5, RPL7, RPL8, RPL9, RPLP0, RPLP2, RPN2, RPP14, RPP21, RPP25, RPP25L, RPP38, RPRD1A, RPRD1B, RPRD2, RPRML,
RPS10, RPS14, RPS15, RPS17, RPS18, RPS19, RPS19BP1, RPS20, RPS21, RPS27A, RPS3A, RPS6, RPS6KA1, RPS6KA2, RPS6KA3, RPS6KA4, RPS6KA5, RPS6KB1, RPS6KB2, RPS6KC1, RPS8, RPSA, RPTOR, RPUSD2, RPUSD4,
RRAD, RRAGA, RRAGC, RRAGD, RRAS2, RRBP1, RREB1, RRM2, RRM2B, RRN3, RRP1, RRP15, RRP1B, RRP36, RRP7A, RRP8, RRP9, RRS1, RSAD1, RSAD2, RSBN1, RSBN1L, RSF1, RSPO1, RSPO2,
RSRC1, RTCA, RTCB, RTKN, RTKN2, RTL5, RTL6, RTN1, RTN3, RTN4, RTN4R, RTN4RL1, RTN4RL2, RUBCN, RUFY1, RUFY2, RUFY3, RUNDC1, RUNDC3A, RUNX1, RUNX1T1, RUNX2, RUNX3, RUSC1, RUSC2,
RUVBL2, RWDD1, RWDD3, RXFP3, RXFP4, RXRG, RXYLT1, RYK, RYR1, RYR3, S100A10, S100A4, S100A6, S100PBP, S1PR1, S1PR2, S1PR4, SAA2, SAAL1, SAC3D1, SACK1A, SACK1D, SACK1F, SACK1H, SACM1L,
SACS, SAFB, SAFB2, SALL3, SAMD1, SAMD10, SAMD4A, SAMD8, SAMM50, SAMTOR, SANBR, SAP130, SAP25, SAP30, SAP30L, SAPCD1, SAPCD2, SAR1A, SAR1B, SARAF, SARM1, SARNP, SARS2, SART1, SART3,
SATB2, SAV1, SAXO6, SAYSD1, SBF1, SBF2, SBK1, SBK2, SBNO1, SBNO2, SC5D, SCAF11, SCAF4, SCAF8, SCAI, SCAMP1, SCAMP2, SCAMP3, SCAMP4, SCAMP5, SCAND1, SCAP, SCAPER, SCARB1, SCARB2,
SCARF1, SCARF2, SCARNA13, SCCPDH, SCD, SCD5, SCFD1, SCG2, SCG5, SCGB1C1, SCIMP, SCLT1, SCLY, SCMH1, SCN1B, SCN4A, SCN5A, SCNN1B, SCNN1G, SCO1, SCO2, SCP2, SCPEP1, SCRIB, SCRN1,
SCRT1, SCRT2, SCT, SCUBE2, SCX, SCYL3, SDC1, SDC3, SDC4, SDCBP, SDCCAG8, SDE2, SDF2, SDF2L1, SDF4, SDHA, SDHAF1, SDHAF2, SDHAF3, SDHB, SDHD, SEC11A, SEC11C, SEC13, SEC14L1,
SEC14L2, SEC16A, SEC16B, SEC22B, SEC22C, SEC23A, SEC23B, SEC23IP, SEC24A, SEC24B, SEC24D, SEC31A, SEC31B, SEC61A1, SEC61A2, SEC61B, SEC62, SEC63, SECISBP2, SECISBP2L, SEH1L, SEL1L, SELENOF, SELENOI, SELENOM,
SELENOO, SELENOS, SELENOT, SELENOW, SEMA3C, SEMA3D, SEMA3F, SEMA4B, SEMA4C, SEMA4D, SEMA5A, SEMA6A, SEMA6B, SEMA6D, SEMA7A, SENP1, SENP3, SENP5, SENP6, SENP7, SENP8, SEPSECS, SEPTIN1, SEPTIN10, SEPTIN11,
SEPTIN2, SEPTIN3, SEPTIN4, SEPTIN5, SEPTIN7, SEPTIN8, SERAC1, SERBP1, SERF1A, SERF2, SERGEF, SERINC1, SERINC2, SERINC3, SERINC4, SERPINA6, SERPINB1, SERPINB6, SERPINB9, SERPINE2, SERPINF1, SERPINH1, SERTAD1, SERTAD2, SERTAD3,
SERTAD4, SERTM1, SESN1, SESN3, SESTD1, SETBP1, SETD1A, SETD2, SETD4, SETD5, SETD6, SETD7, SETX, SEZ6L2, SF1, SF3A1, SF3A2, SF3A3, SFI1, SFMBT1, SFPQ, SFR1, SFRP2, SFRP4, SFRP5,
SFSWAP, SFT2D2, SFT2D3, SFXN1, SFXN3, SFXN5, SGCB, SGCD, SGCE, SGCG, SGF29, SGIP1, SGK2, SGMS1, SGO1, SGPL1, SGPP1, SGPP2, SGSH, SGSM2, SGSM3, SGTB, SH2B1, SH2B2, SH2B3,
SH2D3C, SH2D4A, SH2D4B, SH2D5, SH3BGR, SH3BGRL2, SH3BGRL3, SH3BP1, SH3BP2, SH3BP5, SH3GL1, SH3GL2, SH3GL3, SH3GLB1, SH3GLB2, SH3PXD2A, SH3PXD2B, SH3RF1, SH3RF3, SHANK1, SHANK3, SHARPIN, SHB, SHC2, SHC3,
SHCBP1L, SHD, SHF, SHISA2, SHISA4, SHISA8, SHISAL1, SHLD2, SHMT1, SHOC2, SHOX2, SHPRH, SHROOM1, SIAH1, SIAH2, SIDT1, SIDT2, SIGLEC15, SIK1, SIK2, SIK3, SIKE1, SIL1, SIM2, SIMC1,
SIN3A, SINHCAF, SIPA1, SIPA1L1, SIRAL1, SIRAL2, SIRT1, SIRT2, SIRT7, SIVA1, SIX1, SIX2, SIX4, SIX5, SKA3, SKI, SKIC8, SKIDA1, SKIL, SKOR1, SKP1, SKP2, SLA, SLAIN2, SLBP,
SLC10A4, SLC10A7, SLC11A2, SLC12A2, SLC12A6, SLC12A7, SLC12A8, SLC12A9, SLC13A2, SLC15A4, SLC16A1, SLC16A10, SLC16A12, SLC16A3, SLC16A9, SLC17A4, SLC17A5, SLC17A7, SLC18A1, SLC19A1, SLC1A4, SLC1A5, SLC1A7, SLC20A2, SLC22A15,
SLC22A17, SLC22A23, SLC22A4, SLC22A5, SLC23A1, SLC23A2, SLC25A1, SLC25A10, SLC25A11, SLC25A15, SLC25A16, SLC25A17, SLC25A18, SLC25A19, SLC25A22, SLC25A23, SLC25A24, SLC25A25, SLC25A26, SLC25A28, SLC25A29, SLC25A3, SLC25A30, SLC25A32, SLC25A33,
SLC25A34, SLC25A35, SLC25A36, SLC25A37, SLC25A39, SLC25A4, SLC25A40, SLC25A42, SLC25A46, SLC25A5, SLC25A51, SLC26A11, SLC26A4, SLC26A6, SLC27A1, SLC27A2, SLC27A3, SLC27A4, SLC29A1, SLC29A2, SLC29A3, SLC2A1, SLC2A12, SLC2A13, SLC2A4,
SLC2A5, SLC2A6, SLC30A1, SLC30A3, SLC30A5, SLC30A9, SLC31A2, SLC32A1, SLC33A1, SLC34A1, SLC35A1, SLC35A3, SLC35A4, SLC35A5, SLC35B1, SLC35B2, SLC35B3, SLC35B4, SLC35D1, SLC35D3, SLC35D4, SLC35E1, SLC35E2A, SLC35E4, SLC35F5,
SLC35G1, SLC35G2, SLC35G3, SLC35H1, SLC36A1, SLC37A1, SLC37A2, SLC37A3, SLC37A4, SLC38A1, SLC38A12, SLC38A2, SLC38A6, SLC38A9, SLC39A10, SLC39A13, SLC39A14, SLC39A6, SLC39A8, SLC39A9, SLC41A1, SLC41A2, SLC41A3, SLC43A1, SLC43A2,
SLC44A1, SLC44A4, SLC45A3, SLC46A1, SLC46A3, SLC48A1, SLC49A4, SLC4A11, SLC4A2, SLC4A3, SLC4A7, SLC4A8, SLC50A1, SLC52A2, SLC52A3, SLC5A11, SLC5A3, SLC5A5, SLC5A6, SLC60A1, SLC61A1, SLC66A1, SLC66A3, SLC68A1, SLC6A17,
SLC6A2, SLC6A6, SLC6A9, SLC71A1, SLC75A1, SLC7A1, SLC7A10, SLC7A2, SLC7A4, SLC7A5, SLC7A6, SLC7A6OS, SLC9A1, SLC9A2, SLC9A5, SLC9A7, SLC9A8, SLC9A9, SLC9D1, SLCO5A1, SLF2, SLIT2, SLIT3, SLK, SLMAP,
SLTM, SLX4IP, SLX9, SMAD1, SMAD3, SMAD4, SMAD5, SMAD6, SMAD7, SMAD9, SMAGP, SMAP1, SMAP2, SMARCA2, SMARCA4, SMARCA5, SMARCAD1, SMARCB1, SMARCC1, SMARCD1, SMARCD2, SMARCD3, SMC1B, SMC3, SMC4,
SMC6, SMCHD1, SMDT1, SMG1, SMG5, SMG6, SMG9, SMIM1, SMIM10L2A, SMIM11, SMIM12, SMIM13, SMIM14, SMIM15, SMIM19, SMIM20, SMIM22, SMIM5, SMIM7, SMIM8, SMN1, SMNDC1, SMO, SMOC1, SMOC2,
SMOX, SMPD2, SMPD3, SMPD4, SMPD5, SMPDL3A, SMPX, SMTN, SMTNL2, SMU1, SMURF1, SMURF2, SMYD1, SMYD2, SMYD4, SNAI1, SNAI2, SNAI3, SNAP25, SNAP29, SNAP47, SNAP91, SNAPC1, SNAPC3, SNAPC4,
SNAPIN, SNCG, SND1, SNHG10, SNHG11, SNHG3, SNHG5, SNHG6, SNIP1, SNN, SNORA2B, SNORA31, SNORA3A, SNORA52, SNORA65, SNORA68, SNORD110, SNORD2, SNORD32A, SNORD37, SNORD38A, SNORD43, SNORD45C, SNORD49A, SNORD49B,
SNORD55, SNORD58B, SNORD65, SNORD72, SNORD73B, SNORD83B, SNORD87, SNRNP25, SNRNP27, SNRNP40, SNRPA, SNRPA1, SNRPC, SNRPD1, SNRPD2, SNRPD3, SNTA1, SNTB1, SNTB2, SNTG1, SNU13, SNX1, SNX10, SNX11, SNX12,
SNX13, SNX14, SNX15, SNX16, SNX17, SNX18, SNX19, SNX2, SNX21, SNX24, SNX25, SNX27, SNX29, SNX3, SNX30, SNX31, SNX32, SNX33, SNX4, SNX5, SNX6, SNX7, SNX8, SNX9, SOAT1,
SOBP, SOCS1, SOCS2, SOCS3, SOCS4, SOCS5, SOCS6, SOCS7, SOD1, SOD2, SOHLH2, SORBS1, SORCS2, SORT1, SOS1, SOST, SOWAHA, SOWAHB, SOWAHC, SOX11, SOX12, SOX18, SOX2, SOX3, SOX4,
SOX8, SOX9, SP1, SP2, SP3, SP4, SP9, SPACA1, SPAG4, SPAG5, SPAG7, SPAG9, SPARC, SPART, SPAST, SPATA1, SPATA13, SPATA2L, SPATA32, SPATA6, SPATS2L, SPCS1, SPCS3, SPDYA, SPECC1L,
SPEN, SPESP1, SPG11, SPG21, SPG7, SPHK2, SPIC, SPICE1, SPINK4, SPINT2, SPIRE1, SPIRE2, SPNS2, SPOCK1, SPOCK2, SPOP, SPOUT1, SPPL2A, SPPL2B, SPPL3, SPR, SPRED1, SPRED2, SPRING1, SPRTN,
SPRY1, SPRY2, SPRY4, SPRYD3, SPRYD4, SPRYD7, SPSB1, SPSB2, SPSB4, SPTAN1, SPTB, SPTBN4, SPTLC1, SPTLC2, SPTSSA, SPTY2D1, SQLE, SQSTM1, SRD5A1, SRD5A3, SREBF1, SREBF2, SREK1IP1, SRF, SRFBP1,
SRGAP3, SRL, SRM, SRP14, SRP19, SRP68, SRP72, SRP9, SRPK1, SRPK3, SRPRB, SRR, SRRD, SRRM2, SRSF1, SRSF10, SRSF11, SRSF12, SRSF2, SRSF3, SRSF4, SRSF5, SRSF6, SRSF7, SRSF9,
SRXN1, SS18, SS18L1, SS18L2, SSB, SSBP1, SSBP2, SSBP3, SSBP4, SSC5D, SSH1, SSH2, SSH3, SSNA1, SSPN, SSR1, SSRP1, SSTR5, SSU72, SSX2IP, ST13, ST3GAL1, ST3GAL2, ST3GAL3, ST3GAL4,
ST3GAL5, ST6GAL1, ST6GALNAC4, ST6GALNAC6, ST7L, STAB1, STAC3, STAG1, STAG3, STAM, STAM2, STAMBPL1, STARD13, STARD3, STARD5, STARD6, STARD7, STAT1, STAT3, STAT5A, STAU1, STAU2, STC2, STEAP1, STEAP2,
STIM1, STIM2, STIMATE, STK10, STK11, STK17B, STK24, STK25, STK3, STK31, STK32C, STK35, STK36, STK38, STK38L, STK39, STK4, STK40, STKLD1, STMN1, STMN2, STMN3, STMN4, STOM, STOML1,
STOML2, STON2, STOX1, STPG2, STRADB, STRAP, STRIP2, STRN, STRN3, STT3B, STUB1, STX11, STX12, STX16, STX17, STX18, STX2, STX4, STX7, STX8, STXBP1, STXBP3, STXBP4, STXBP5, STXBP5L,
STXBP6, STYX, STYXL2, SUB1, SUCLA2, SUCLG1, SUCLG2, SUCO, SUDS3, SUFU, SUGP1, SUGP2, SUGT1, SULF1, SULF2, SULT2B1, SUMF1, SUMO3, SUN1, SUN2, SUN3, SUOX, SUPT16H, SUPT3H, SUPT4H1,
SUPT5H, SUPT6H, SURF4, SURF6, SUSD3, SUSD4, SUSD6, SUV39H2, SUZ12, SVBP, SVIL, SVOP, SYAP1, SYBU, SYCE3, SYCP1, SYCP2, SYCP3, SYDE1, SYDE2, SYK, SYN1, SYN2, SYNC, SYNCRIP,
SYNE1, SYNE2, SYNE3, SYNE4, SYNGR1, SYNGR2, SYNGR3, SYNGR4, SYNJ1, SYNJ2, SYNM, SYNPO, SYNPO2, SYNPO2L, SYNRG, SYPL1, SYPL2, SYS1, SYT1, SYT10, SYT12, SYT13, SYT14, SYT17, SYT3,
SYT7, SYTL1, SYVN1, SZRD1, TAB1, TAB2, TAC4, TACC1, TACC3, TACO1, TACR2, TACSTD2, TADA1, TADA2A, TADA2B, TADA3, TAF10, TAF11, TAF12, TAF15, TAF1C, TAF1D, TAF2, TAF3, TAF4,
TAF4B, TAF5, TAF5L, TAF6L, TAF9, TAFA5, TALDO1, TAMALIN, TAMM41, TANC1, TANC2, TANGO2, TANGO6, TAOK1, TAOK2, TAOK3, TAP1, TAPBP, TAPT1, TARBP1, TARBP2, TARDBP, TARS1, TARS2, TARS3,
TAS1R1, TASOR, TASP1, TATDN1, TATDN2, TATDN3, TAX1BP1, TAX1BP3, TBC1D1, TBC1D10A, TBC1D10B, TBC1D10C, TBC1D13, TBC1D15, TBC1D19, TBC1D2, TBC1D20, TBC1D22A, TBC1D22B, TBC1D23, TBC1D24, TBC1D2B, TBC1D30, TBC1D31, TBC1D32,
TBC1D4, TBC1D5, TBC1D7, TBC1D8, TBC1D9, TBC1D9B, TBCA, TBCB, TBCC, TBCCD1, TBCD, TBCEL, TBCK, TBK1, TBKBP1, TBL1X, TBL1XR1, TBL2, TBL3, TBP, TBPL1, TBX1, TBX10, TBX15, TBX18,
TBX19, TBX2, TBXA2R, TCAP, TCEA1, TCEA3, TCEANC2, TCF12, TCF15, TCF20, TCF25, TCF4, TCF7, TCF7L1, TCHP, TCN2, TCP1, TCP11, TCP11L1, TCTA, TCTN3, TDP2, TDRD3, TDRD6, TDRD9,
TDRKH, TEAD1, TEAD2, TEAD3, TEAD4, TECPR1, TECPR2, TEDC1, TEDC2, TEF, TEFM, TEKT4, TEKT5, TEKTIP1, TELO2, TENM4, TENT2, TENT4A, TENT4B, TENT5A, TENT5B, TENT5C, TEP1, TEPSIN, TERF1,
TERF2IP, TES, TESC, TESK1, TESK2, TESMIN, TET3, TEX14, TEX2, TEX26, TEX261, TEX264, TEX30, TFAM, TFAP2C, TFAP2E, TFAP4, TFB1M, TFB2M, TFCP2, TFCP2L1, TFDP1, TFDP2, TFEB, TFG,
TFIP11, TFRC, TGFA, TGFB2, TGFB3, TGFBI, TGFBR1, TGFBR2, TGFBR3, TGFBR3L, TGFBRAP1, TGIF1, TGIF2, TGM2, TGOLN2, TGS1, THADA, THAP1, THAP11, THAP12, THAP2, THAP3, THAP4, THAP6, THAP7,
THBD, THBS1, THBS4, THCYTX, THEM4, THEM6, THNSL1, THOC1, THOC5, THOC7, THOP1, THPO, THRA, THRAP3, THRSP, THSD7A, THUMPD1, THUMPD2, THUMPD3, TIAL1, TIAM1, TIAM2, TIGAR, TIGD2, TIGD5,
TIMCC, TIMM10B, TIMM13, TIMM22, TIMM29, TIMM44, TIMM8B, TIMM9, TIMP2, TIMP4, TINF2, TIPARP, TIPIN, TIPRL, TIRAP, TJAP1, TJP1, TJP3, TKFC, TKT, TLCD1, TLCD3A, TLE1, TLE2, TLE3,
TLE4, TLE5, TLE6, TLK1, TLK2, TLL1, TLN1, TLNRD1, TLX1, TLX2, TLX3, TM2D2, TM2D3, TM6SF1, TM7SF2, TM7SF3, TM9SF1, TM9SF2, TM9SF3, TMA16, TMBIM1, TMBIM4, TMBIM6, TMC6, TMC8,
TMCC1, TMCC2, TMCC3, TMCO1, TMCO6, TMED1, TMED3, TMED4, TMED7, TMED9, TMEFF1, TMEFF2, TMEM101, TMEM102, TMEM106B, TMEM106C, TMEM109, TMEM11, TMEM116, TMEM117, TMEM119, TMEM120B, TMEM121B, TMEM123, TMEM126A,
TMEM126B, TMEM127, TMEM129, TMEM131, TMEM131L, TMEM132A, TMEM132B, TMEM134, TMEM135, TMEM140, TMEM141, TMEM143, TMEM147, TMEM14C, TMEM150A, TMEM151A, TMEM158, TMEM161A, TMEM165, TMEM167A, TMEM167B, TMEM168, TMEM17, TMEM170A, TMEM170B,
TMEM175, TMEM179, TMEM179B, TMEM18, TMEM182, TMEM183A, TMEM184B, TMEM184C, TMEM185A, TMEM185B, TMEM191C, TMEM198, TMEM198B, TMEM200A, TMEM200B, TMEM201, TMEM203, TMEM208, TMEM210, TMEM214, TMEM216, TMEM217, TMEM221, TMEM222, TMEM229B,
TMEM231, TMEM234, TMEM235, TMEM238, TMEM240, TMEM245, TMEM247, TMEM25, TMEM250, TMEM256, TMEM260, TMEM266, TMEM267, TMEM268, TMEM37, TMEM38A, TMEM38B, TMEM39B, TMEM40, TMEM41A, TMEM42, TMEM43, TMEM59, TMEM60, TMEM62,
TMEM63B, TMEM64, TMEM65, TMEM68, TMEM70, TMEM79, TMEM80, TMEM86A, TMEM87B, TMEM9, TMEM91, TMEM97, TMEM98, TMEM9B, TMF1, TMIE, TMOD1, TMOD2, TMOD3, TMPO, TMPPE, TMPRSS12, TMSB10, TMSB4X, TMTC4,
TMUB1, TMX4, TNC, TNF, TNFAIP1, TNFAIP2, TNFAIP3, TNFRSF10B, TNFRSF11A, TNFRSF11B, TNFRSF12A, TNFRSF13C, TNFRSF1A, TNFRSF1B, TNFRSF21, TNFSF15, TNFSF9, TNIK, TNIP1, TNIP2, TNK2, TNKS2, TNNC1, TNNC2, TNNI1,
TNNI2, TNNT1, TNNT2, TNNT3, TNPO1, TNPO3, TNRC6A, TNRC6B, TNS2, TNS3, TNXB, TOB1, TOB2, TOLLIP, TOM1, TOM1L1, TOM1L2, TOMM20, TOMM22, TOMM34, TOMM40, TOMM5, TOMM6, TOMM70, TONSL,
TOP1, TOP1MT, TOP2B, TOP3B, TOP6BL, TOPORS, TOR1AIP1, TOR1AIP2, TOR2A, TOR3A, TOR4A, TOX2, TOX4, TP53BP1, TP53BP2, TP53I11, TP53I13, TP53INP1, TP53INP2, TP53RK, TPBG, TPBGL, TPCN1, TPD52, TPD52L1,
TPD52L2, TPGS2, TPH2, TPI1, TPK1, TPM1, TPM2, TPM3, TPM4, TPMT, TPP2, TPPP, TPPP3, TPR, TPRA1, TPRG1L, TPRN, TPST2, TPT1, TRA2A, TRA2B, TRABD, TRADD, TRAF3, TRAF3IP2,
TRAF4, TRAF5, TRAF6, TRAFD1, TRAK2, TRAM1, TRAM1L1, TRAM2, TRANK1, TRAP1, TRAPPC1, TRAPPC10, TRAPPC12, TRAPPC13, TRAPPC14, TRAPPC2L, TRAPPC3, TRAPPC6A, TRAPPC8, TRAPPC9, TRDMT1, TRERF1, TRHDE, TRIAP1, TRIB1,
TRIB3, TRIM11, TRIM13, TRIM14, TRIM15, TRIM16, TRIM17, TRIM2, TRIM23, TRIM24, TRIM25, TRIM26, TRIM27, TRIM28, TRIM3, TRIM33, TRIM35, TRIM36, TRIM37, TRIM39, TRIM41, TRIM44, TRIM46, TRIM47, TRIM54,
TRIM55, TRIM56, TRIM58, TRIM59, TRIM62, TRIM63, TRIM65, TRIM67, TRIM71, TRIM72, TRIM8, TRIO, TRIP11, TRIP12, TRIP13, TRIQK, TRIR, TRIT1, TRMO, TRMT1, TRMT10A, TRMT10C, TRMT112, TRMT2A, TRMT44,
TRMT5, TRMT61B, TRMU, TRNAU1AP, TROAP, TRPC2, TRPC4AP, TRPM4, TRPM7, TRPS1, TRPT1, TRPV2, TRPV3, TRRAP, TRUB1, TRUB2, TSC1, TSC2, TSC22D1, TSC22D2, TSC22D4, TSEN15, TSEN2, TSEN54, TSFM,
TSGA10, TSHZ1, TSIX, TSKS, TSKU, TSLIG2, TSLIG3A, TSLIG3B, TSLIG3C, TSN, TSNAX, TSPAN12, TSPAN14, TSPAN15, TSPAN17, TSPAN18, TSPAN2, TSPAN3, TSPAN32, TSPAN33, TSPAN4, TSPAN5, TSPO, TSPYL1, TSPYL2,
TSPYL4, TSPYL5, TSR1, TSSK6, TSTD2, TTC1, TTC12, TTC13, TTC14, TTC16, TTC17, TTC19, TTC21A, TTC21B, TTC28, TTC3, TTC32, TTC34, TTC36, TTC39B, TTC39C, TTC4, TTC7A, TTC7B, TTC9,
TTC9B, TTC9C, TTF1, TTK, TTL, TTLL11, TTLL12, TTLL4, TTLL5, TTLL7, TTLL8, TTN, TTPAL, TTYH2, TTYH3, TUBA1A, TUBA1B, TUBA1C, TUBA4A, TUBA8, TUBB, TUBB2A, TUBB2B, TUBB3, TUBB4A,
TUBB4B, TUBB6, TUBD1, TUBG1, TUBGCP2, TUBGCP3, TUBGCP6, TUFM, TUG1, TULP3, TULP4, TUSC1, TUSC2, TUSC3, TUT7, TVP23B, TWF1, TWF2, TWIST1, TWIST2, TWNK, TWSG1, TXLNA, TXLNB, TXN,
TXN2, TXNDC11, TXNDC12, TXNDC15, TXNDC16, TXNDC5, TXNDC9, TXNIP, TXNL1, TXNL4A, TXNRD1, TXNRD2, TYK2, TYMP, TYSND1, TYW3, TYW5, U2AF1, U2SURP, UACA, UAP1, UAP1L1, UBA2, UBA3, UBA5,
UBA52, UBA6, UBAC1, UBAC2, UBALD1, UBAP2, UBASH3B, UBB, UBC, UBE2A, UBE2B, UBE2C, UBE2D1, UBE2D2, UBE2D3, UBE2E2, UBE2E3, UBE2F, UBE2G1, UBE2G2, UBE2H, UBE2I, UBE2J1, UBE2J2, UBE2K,
UBE2L3, UBE2N, UBE2O, UBE2Q1, UBE2QL1, UBE2R2, UBE2V1, UBE2W, UBE2Z, UBE3A, UBE3B, UBE3C, UBE3D, UBE4B, UBFD1, UBIAD1, UBL3, UBL5, UBLCP1, UBN1, UBOX5, UBP1, UBQLN1, UBQLN2, UBQLN4,
UBR2, UBR4, UBR5, UBR7, UBTD1, UBTD2, UBTF, UBXN1, UBXN11, UBXN2B, UBXN4, UBXN6, UBXN8, UCHL1, UCHL3, UCHL5, UCK1, UCK2, UCKL1, UCN, UCN2, UCP2, UCP3, UEVLD, UFL1,
UFSP1, UFSP2, UGCG, UGGT1, UGGT2, UGP2, UHMK1, UHRF2, UIMC1, ULK1, ULK2, ULK3, ULK4, UNC119, UNC119B, UNC13A, UNC13B, UNC45A, UNC45B, UNC50, UNC5B, UNC5C, UNC80, UNC93B1, UNG,
UNK, UNKL, UPF1, UPF3A, UPP1, UPRT, UQCC1, UQCC2, UQCC3, UQCC4, UQCC6, UQCRC2, UQCRFS1, URGCP, URI1, UROD, UROS, USB1, USF1, USF2, USO1, USP1, USP10, USP12, USP13,
USP14, USP15, USP16, USP18, USP2, USP20, USP21, USP22, USP24, USP25, USP27X, USP28, USP29, USP30, USP31, USP32, USP34, USP35, USP36, USP4, USP40, USP42, USP43, USP46, USP47,
USP48, USP49, USP53, USP6NL, USP7, USP8, USP9X, USPL1, UST, UTP11, UTP14A, UTP14C, UTP15, UTP18, UTP20, UTP23, UTP25, UTP3, UTS2R, UVRAG, UVSSA, VAC14, VAMP1, VAMP2, VAMP3,
VAMP4, VAMP5, VAMP8, VANGL1, VANGL2, VAPA, VAPB, VARS1, VARS2, VASH1, VASH2, VASN, VASP, VAT1, VAV2, VAV3, VAX1, VBP1, VCAN, VCF1, VCL, VCP, VCPIP1, VCPKMT, VDAC2,
VDAC3, VEGFA, VEGFB, VEGFC, VEZF1, VEZT, VGLL3, VGLL4, VHL, VIM, VIPAS39, VIPR1, VIPR2, VKORC1, VKORC1L1, VLDLR, VMA21, VMA22, VMAC, VMP1, VOPP1, VPREB1, VPS13A, VPS13B, VPS13C,
VPS16, VPS18, VPS26A, VPS26B, VPS26C, VPS28, VPS29, VPS33A, VPS33B, VPS35, VPS36, VPS37A, VPS37B, VPS37C, VPS37D, VPS45, VPS4A, VPS51, VPS52, VPS53, VPS54, VPS8, VPS9D1, VRK2, VSIG10,
VSIR, VTA1, VTI1A, VTI1B, VTN, VWA1, VWA2, VWA8, VWC2, VWC2L, WAC, WAPL, WARS1, WARS2, WASF1, WASF2, WASHC1, WASHC4, WASHC5, WASL, WBP1, WBP1L, WBP2, WBP4, WDFY1,
WDFY2, WDFY3, WDHD1, WDPCP, WDR1, WDR12, WDR13, WDR18, WDR20, WDR25, WDR26, WDR27, WDR33, WDR36, WDR37, WDR4, WDR41, WDR43, WDR44, WDR45B, WDR47, WDR5, WDR53, WDR55, WDR59,
WDR6, WDR62, WDR7, WDR70, WDR73, WDR76, WDR77, WDR81, WDR89, WDR90, WDSUB1, WDTC1, WEE1, WFDC1, WFS1, WHAMM, WHRN, WIPF1, WIPI1, WIPI2, WNK1, WNT1, WNT10A, WNT10B, WNT16,
WNT3A, WNT4, WNT6, WNT7B, WNT9A, WNT9B, WRN, WRNIP1, WSB1, WSB2, WTAP, WTIP, WWC2, WWOX, WWP1, WWP2, WWTR1, XAF1, XBP1, XIRP1, XK, XKR6, XKR7, XKR8, XPA,
XPC, XPNPEP1, XPNPEP2, XPNPEP3, XPO4, XPO6, XPO7, XPOT, XPR1, XRCC1, XRCC3, XRCC4, XRCC6, XRN1, XRN2, XTBD1, XXYLT1, XYLT2, YAE1, YAF2, YAP1, YARS1, YARS2, YBEY, YBX1,
YBX3, YDJC, YEATS2, YEATS4, YES1, YIF1B, YIPF2, YIPF4, YIPF6, YKT6, YLPM1, YME1L1, YOD1, YPEL1, YPEL2, YPEL3, YPEL4, YPEL5, YRDC, YTHDC1, YTHDC2, YTHDF1, YTHDF2, YTHDF3, YWHAB,
YWHAE, YWHAG, YWHAH, YWHAQ, YWHAZ, YY1, ZBED4, ZBP1, ZBTB1, ZBTB10, ZBTB11, ZBTB12, ZBTB14, ZBTB18, ZBTB2, ZBTB21, ZBTB22, ZBTB25, ZBTB26, ZBTB34, ZBTB38, ZBTB39, ZBTB4, ZBTB40, ZBTB41,
ZBTB42, ZBTB43, ZBTB44, ZBTB45, ZBTB46, ZBTB48, ZBTB49, ZBTB5, ZBTB7A, ZBTB7B, ZBTB7C, ZBTB8A, ZBTB9, ZC2HC1A, ZC2HC1C, ZC3H10, ZC3H12A, ZC3H12B, ZC3H12C, ZC3H14, ZC3H15, ZC3H18, ZC3H3, ZC3H4, ZC3H6,
ZC3H7A, ZC3H7B, ZC3HAV1, ZC3HAV1L, ZCCHC14, ZCCHC17, ZCCHC2, ZCCHC24, ZCCHC4, ZCCHC7, ZCCHC8, ZCCHC9, ZCRB1, ZDHHC1, ZDHHC12, ZDHHC13, ZDHHC14, ZDHHC15, ZDHHC16, ZDHHC17, ZDHHC18, ZDHHC21, ZDHHC24, ZDHHC3, ZDHHC6,
ZDHHC7, ZDHHC8, ZDHHC9, ZEB1, ZER1, ZFAND3, ZFAND4, ZFAND5, ZFAT, ZFC3H1, ZFHX2, ZFHX3, ZFHX4, ZFP1, ZFP14, ZFP2, ZFP28, ZFP3, ZFP30, ZFP36, ZFP36L1, ZFP36L2, ZFP41, ZFP57, ZFP62,
ZFP69, ZFP82, ZFP90, ZFP91, ZFPL1, ZFPM1, ZFPM2, ZFR2, ZFTA, ZFTRAF1, ZFYVE1, ZFYVE16, ZFYVE19, ZFYVE21, ZFYVE27, ZFYVE28, ZHX1, ZHX2, ZHX3, ZIC1, ZIC2, ZKSCAN8, ZMAT1, ZMAT3, ZMIZ1,
ZMIZ2, ZMPSTE24, ZMYM2, ZMYM4, ZMYM5, ZMYND10, ZMYND11, ZMYND19, ZNF106, ZNF12, ZNF143, ZNF148, ZNF169, ZNF174, ZNF18, ZNF180, ZNF184, ZNF202, ZNF205, ZNF219, ZNF24, ZNF248, ZNF250, ZNF251, ZNF267,
ZNF276, ZNF277, ZNF280B, ZNF280D, ZNF282, ZNF292, ZNF296, ZNF316, ZNF319, ZNF32, ZNF322, ZNF326, ZNF335, ZNF341, ZNF354B, ZNF358, ZNF365, ZNF367, ZNF382, ZNF384, ZNF385B, ZNF395, ZNF397, ZNF398, ZNF407,
ZNF410, ZNF423, ZNF428, ZNF438, ZNF445, ZNF446, ZNF451, ZNF474, ZNF48, ZNF483, ZNF496, ZNF503, ZNF507, ZNF511, ZNF512B, ZNF513, ZNF516, ZNF518A, ZNF519, ZNF521, ZNF524, ZNF526, ZNF560, ZNF563, ZNF566,
ZNF574, ZNF580, ZNF592, ZNF593, ZNF597, ZNF598, ZNF605, ZNF609, ZNF613, ZNF622, ZNF623, ZNF638, ZNF639, ZNF641, ZNF644, ZNF646, ZNF653, ZNF655, ZNF664, ZNF667, ZNF668, ZNF669, ZNF688, ZNF691, ZNF697,
ZNF703, ZNF704, ZNF706, ZNF707, ZNF710, ZNF717, ZNF746, ZNF76, ZNF761, ZNF768, ZNF770, ZNF771, ZNF777, ZNF780A, ZNF786, ZNF787, ZNF800, ZNF827, ZNF839, ZNF846, ZNF91, ZNF93, ZNFX1, ZNG1A, ZNHIT2,
ZNHIT3, ZNHIT6, ZNRD2, ZNRF2, ZPBP2, ZRANB2, ZRANB3, ZSCAN10, ZSWIM6, ZSWIM7, ZSWIM8, ZW10, ZXDC, ZYG11B, ZYX, ZZEF1, ZZZ3
